Autosomal dominant hyper-IgE syndrome due to STAT3 deficiency
Homo sapiens, Orphanet rare diseases and associated genes

A very rare primary immunodeficiency disorder characterized by the clinical triad of high serum IgE (>2000 IU/ml), recurring staphylococcal skin abscesses, and recurrent pneumonia with formation of pneumatoceles.

Identifier: ORPHA:2314
Parent terms: is a Genetic immune deficiency with skin involvement; is a Hyper-IgE syndrome; is a Immune deficiency with skin involvement

Associated genes (1):
- STAT3 (signal transducer and activator of transcription 3): disease-causing germline mutation(s), PMID:17881745 PMID:17676033
